Disease: hypertrophic cardiomyopathy 8
Species: Homo sapiens
Database: Alliance of Genome Resources disease annotations
Description: A familial hypertrophic cardiomyopathy that has material basis in homozygous or heterozygous mutation in the MYL3 gene.
Identifier: DOID:0110314
Synonyms: cardiomyopathy, familial hypertrophic, 8; cardiomyopathy hypertrophic mid-left ventricular chamber type 1; CMH8
Parent terms: is a familial hypertrophic cardiomyopathy
Evidence codes: IAGP association of genotype and phenotype

Associated genes (1):
- MYL3 (myosin light chain 3): implicated, IAGP
